Phenotype: Increased HbA2 hemoglobin
Species: Homo sapiens
Database: Human Phenotype Ontology gene annotations
Description: An elevated concentration in the blood of hemoglobin A2 (HbA2), which is a normal variant of hemoglobin A that consists of two alpha and two delta chains and is normally present at low levels in adults but may be increased in beta thalassemia.
Identifier: HP:0045048
Synonyms: Increased haemoglobin A2; Increased HbA2 haemoglobin; Increased hemoglobin A2
Parent terms: is a Abnormal hemoglobin

Genes with this phenotype in their diseases (2):
- GTF2E2 (general transcription factor IIE subunit 2): trichothiodystrophy 6, nonphotosensitive (OMIM:616943, 2/2)
- HBB (hemoglobin subunit beta): Hemoglobin D disease (ORPHA:90039, frequent); Beta-thalassemia intermedia (ORPHA:231222, frequent); dominant beta-thalassemia (OMIM:603902, 1/1)
